microRNA set: transmembrane receptor protein tyrosine kinase signaling pathway (GO:0007169)
Species: Rattus norvegicus
Database: miEAA, GO Annotations indirect mature

microRNAs (11):
- rno-let-7d-5p
- rno-miR-10b-5p
- rno-miR-124-3p
- rno-miR-134-5p
- rno-miR-206-3p
- rno-miR-21-5p
- rno-miR-214-3p
- rno-miR-34a-3p
- rno-miR-34a-5p
- rno-miR-376b-5p
- rno-miR-542-3p
